Gene set: exo1
Species: Homo sapiens
Database: Harmonizome dataset GeneRIF Biological Term Annotations
Description: exonuclease 1. This gene encodes a protein with 5' to 3' exonuclease activity as well as an RNase H activity. It is similar to the Saccharomyces cerevisiae protein Exo1 which interacts with Msh2 and which is involved in mismatch repair and recombination. Alternative splicing of this gene results in three transcript variants encoding two different isoforms. [provided by RefSeq, Jul 2008] (NCBI Entrez Gene Database, 9156)
Set type: biological term
Association: gene-biological term associations from literature-supported statements describing functions of genes
Measurement: association by literature curation

Genes (15):
OPN3, RBBP8, FOXM1, PRKDC, WRN, IGF1, FEN1, ATM, NBN, RAD50, MLH1, MRE11, BLM, MLH3, EXO1
